Organism: Homo sapiens
Source: Harmonizome dataset GO Molecular Function Annotations 2025
Set type: molecular function
Association: gene-molecular function associations from curated gene annotations
Measurement: association by literature curation

Genes (9):
AKR1C1 AKR1C2 AKR1C3 AKR1C4 NAPEPLD NR1H4 PLA2G1B PYGL VDR

Set: bile acid binding
Interacting selectively and non-covalently with bile acids, any of a group of steroid carboxylic acids occurring in bile. (Gene Ontology, GO_0032052)
Link: http://amigo.geneontology.org/amigo/term/GO:0032052
